Curated Gene Ontology annotations of one organism
Evidence codes: ISS sequence or structural similarity

host cell Golgi apparatus (cellular component, GO:0044177)
- 55 (Tegument protein UL51 homolog): located in, ISS

host cell cytoplasm (cellular component, GO:0030430)
- 55: located in, ISS

viral tegument (cellular component, GO:0019033)
- 55: located in, ISS

Organism: Alcelaphine herpesvirus 1 strain C500
